# CEBPG (CCAAT enhancer binding protein gamma) (part 1 of 4)

Organism: Homo sapiens
Source: UniBind robust binding sites
Method: ChIP-seq peaks with a well-placed motif match, within 1000 bases of a transcription start site; from most of the collection's experiments

Genes with a site, most supported first (9901):
ISG15, HES4, ACAP3, PUSL1, CCNL2, NADK, AL139246.4, ENSG00000227589, GPR153, AGTRAP, ENSG00000226166, CASP9, ENSG00000235084, ENSG00000237301, UBR4, EMC1-AS1, EIF4G3, ENSG00000231978, CDC42, ENSG00000285752, E2F2, ELOA-AS1, PITHD1, GALE, STPG1,
CLIC4, PAFAH2, SLC9A1, TMEM222, SMPDL3B, ENSG00000228589, ATP5IF1, AL353622.2, SESN2, EPB41, RPL27P4, ENSG00000284543, PEF1, ENSG00000235790, AC114488.3, S100PBP, YARS1, AL513327.1, STK40, MRPS15, MIR6732, INPP5B, ZFP69B, ZFP69B-DT, LOC100128362,
AL391730.2, KDM4A, ENSG00000284989, B4GALT2, SLC6A9, LOC107984948, HPDL, TESK2, ENSG00000288208, PRDX1, TSPAN1, NSUN4, TAL1, SPATA6, EPS15, NRDC, TXNDC12, BTF3L4, ZFYVE9, ORC1, PRPF38A, TUT4, CZIB, CZIB-DT, CDCP2,
TTC22, ENSG00000236341, C8B, ENSG00000237352, NFIA, NFIA-AS1, RPSAP65, MIER1, DIRAS3, ARL5AP3, CTH, SPATA1, GNG5, LOC105378831, LOC105378842, TMED5, CCDC18, ABCD3, PALMD, LOC101928334, NTNG1, ENSG00000251484, MYBPHL, AL450468.1, AHCYL1,
STRIP1, LOC105378895, LRIF1, AL360270.3, RNU6-792P, TMIGD3, ADORA3, DDX20, LOC101928718, LRIG2, LRIG2-DT, ENSG00000225650, BCAS2, CSDE1, LOC124904669, PHGDH, ENSG00000235988, RNVU1-21, MIR5087, RNVU1-2, MIR6077, VPS45, ENSG00000285184, RPRD2, ADAMTSL4,
MIR4257, MCL1, LOC107985203, ENSA, LOC112268239, ARNT, CDC42SE1, MLLT11, LYSMD1, ZNF687, ZNF687-AS1, PSMB4, RPS10P6, SNX27, RPS27, HAX1, IL6R, TDRD10, SHE, ADAR, FLAD1, GBA1LP, GBA1, ENSG00000287839, LOC124900449,
HDGF, AIM2, DUSP23, ENSG00000228917, FCRLA, ATF6, ATF6-DT, UAP1, ENSG00000259788, MAEL, TIPRL, FASLG, TNFSF4, RABGAP1L, SOAT1, AL390718.1, RGL1, ARPC5, COLGALT2, TSEN15, NIBAN1, DENND1B, TMEM9, ENSG00000214796, KLHL12,
REN, PPP1R15B, ENSG00000288934, MDM4, C4BPA, TRAF3IP3, RNU5A-8P, DTL, INTS7, LINC02608, AC092803.1, AC092803.4, ATF3, ENSG00000229016, EPRS1, AL513314.1, HHIPL2, TLR5, DEGS1, LOC101927143, PYCR2, ENSG00000255835, CDC42BPA, MRPL55, TRIM11,
H2BC27P, AGT, SPRTN, AL161640.1, ENSG00000228044, LINC01132, LNCATV, RYR2, KMO, ZBTB18, ENSG00000289055, DESI2, HNRNPU, BX323046.1, DRC8, ENSG00000272195, CNST, ZNF670-ZNF695, ZNF670, ZNF692, ZNF692-DT, AL355303.1, ASB13, AL596094.1, CDNF,
HSPA14, MSANTD7, RSU1, LOC105376435, HACD1, ENSG00000235020, NSUN6, MLLT10, SKIDA1, AL513128.3, ARHGAP21, APBB1IP, SELENOOLP, PDSS1, ENSG00000279212, YME1L1, MAP3K8, ENSG00000289874, ENSG00000289412, RNU6-193P, CUL2, ENSG00000272387, HNRNPF, ENSG00000230555, ZNF22-AS1,
ZNF22, ENSG00000289299, SLC16A9, ENSG00000289834, CTNNA3, TET1, DDX21, SUPV3L1, HK1, ENSG00000289592, SPOCK2, DDIT4, DDIT4-AS1, CAMK2G, ADK, RNA5SP321, RN7SL284P, Metazoa_SRP, PPIF, SFTPD, MAT1A, GHITM, MINPP1, PTEN, FAS,
PANK1, ANKRD1, PCGF5, ENTPD1-AS1, MORN4, ENSG00000278752, GOT1, GOT1-DT, SLC25A28, ENSG00000260475, OLMALINC, ENSG00000289301, SLF2, AL138762.1, HPS6, NOLC1, ADD3, ADD3-AS1, MXI1, GPAM, TRUB1, EIF3A, ENSG00000289126, ENSG00000271343, ATE1,
AL160290.1, JAKMIP3, ENSG00000289568, PNPLA2, CTSD, SLC67A1, CARS1, AC108448.3, ZNF195, NUP98, PGAP2, RHOG, OR51A6P, OR52Z1, ZNF215, COX6CP5, RN7SKP50, IRAG1-AS1, CTR9, AC124276.1, PSMA1, ENSG00000256206, CALCB, PIK3C2A, NCR3LG1,
AC124798.2, RCN1, PRRG4, HIPK3, CD59, ENSG00000284969, EHF, ALKBH3-AS1, AC087521.3, AC044839.2, PEX16, PHF21A, ENSG00000289990, NR1H3, SLC39A13, CELF1, FNBP4, CNOT12, AP000781.1, LPXN, ZFP91, ENSG00000255073, ENSG00000280010, FAM111A, PATL1,
TCN1, BEST1, B3GAT3, TTC9C, HNRNPUL2, HNRNPUL2-BSCL2, NXF1, WDR74, PLAAT5, AP000753.1, ATL3, MARK2, COX8A, ENSG00000256100, CATSPERZ, ENSG00000289058, RASGRP2, CDC42BPG, ZNHIT2, AP003068.3, ENSG00000278952, NEAT1, ENSG00000278050, ENSG00000278144, ENSG00000289259,
ENSG00000279243, AP000769.6, MALAT1, AP000769.2, ENSG00000278217, TALAM1, ENSG00000250105, ANKRD13D, RPS6KB2, ENSG00000255606, AP007216.2, AP000879.2, DHCR7, CLPB, STARD10, PGM2L1, AP001372.1, AP001085.1, MIR548AL, KCNE3, POLD3, PAK1, AP003680.1, ALG8, KCTD21-AS1,
NARS2, PRCP, DDIAS, PCF11, ANKRD42, CCDC90B, ENSG00000255234, CTSC, LOC101929174, TAF1D, BKGD, ENSG00000284057, CEP57, ENSG00000271600, DCUN1D5, DYNC2H1, CASP4, MSANTD4, KBTBD3, ALKBH8, Y_RNA, C11orf65, ZC3H12C, CRYAB, ENSG00000254638,
RNU7-187P, RBM7, C11orf71, ENSG00000255663, FXYD2, UBE4A, PHLDB1, HMBS, DRC12, AP000926.2, ZBTB44-DT, ZBTB44, ENSG00000254842, WNK1, MIR3649, ITFG2, ITFG2-AS1, ENSG00000258325, CCND2, ENSG00000285901, RN7SL69P, CD9, TNFRSF1A, LTBR, ING4,
AC125494.1, LRRC23, C1RL, C1RL-AS1, SLC2A14, ENSG00000290484, NECAP1, ENSG00000279865, ETV6, APOLD1, FAM234B, PYROXD1, SPX, BCAT1, ENSG00000255921, AC087239.1, ENSG00000289928, BHLHE41, AC022509.3, STK38L, AC009509.2, PTHLH, CCDC91, AC022364.1, ENSG00000252204,
KIF21A, ENSG00000273015, SLC38A1, SLC38A2, SLC38A2-AS1, RAPGEF3, ZNF641, AC090115.1, ENSG00000258104, TMBIM6, TFCP2, ENSG00000257808, SP1, PRR13, ENSG00000257379, TARBP2, MAP3K12, ATP5MC2, HOXC13-AS, MMP19, AC034102.8, MYL6, MYL6B-AS1, RNF41, NAB2,
SHMT2, AC137834.2, COXFA4L2, INHBE, ARHGAP9, MARS1, DDIT3, LOC128125814, OS9, TSPAN31, TSFM, CTDSP2, XPOT, AC078962.3, AC026124.2, TMBIM4, ENSG00000228144, CPSF6, RAB3IP, AC083809.1, TSPAN8, LINC02882, CAPS2, GLIPR1, ENSG00000258026,
METTL25, CCDC59, ZC3H11D, LINC01619, BTG1, ENSG00000245904, SOCS2, SOCS2-AS1, HAL, ENSG00000257878, ENSG00000258846, CHPT1, AC010205.1, DRAM1, AC089983.2, ALDH1L2, SART3, VPS29, SH2B3, ALDH2, ERP29, PTPN11, AC079384.2, COQ5, ZCCHC8,
AC127002.2, AC079949.3, RAN, ZNF268, EEF1AKMT1, PARP4, RN7SL741P, RPL21, ENSG00000234772, ENSG00000275294, SLC7A1, ALG5, EXOSC8, ENSG00000215483, SMIM2-AS1, TPT1, ENSG00000170919, AL138963.4, LINC01198, AL157369.1, ENSG00000273612, ENSG00000176124, DLEU2, ENSG00000276089, AL137060.3,
MIR759, DNAJC3, DNAJC3-DT, UGGT2, UBAC2-AS1, ENSG00000234168, LIG4, ABHD13, ARHGEF7, CCNB1IP1, PNP, HNRNPC, PSMB5, PCK2, ENSG00000289757, MDP1, ENSG00000260669, RNU6-8, NFKBIA, PNN, PNN-AS1, MIA2, RN7SL2, AL627171.1, ENSG00000282885,
SOS2, SAV1, ENSG00000289866, GCH1, ENSG00000180189, DHRS7, LINC03033, LINC01303, FNTB, LOC100420096, RDH11, ACTN1, AC004817.3, AC004817.2, ENSG00000133961, AC005280.2, ENSG00000285006, MIDEAS, MIDEAS-AS1, JDP2, ENSG00000259319, AF107885.2, CIPC, ENSG00000259164, SNW1,
SLIRP-OT1, STON2, TTC7B-AS2, GOLGA5, AL049839.3, AL356017.1, CCNK, SETD3, EVL, ENSG00000258620, AL118558.3, ENSG00000289482, NIPA2, RNA5SP390, NSMCE3, BMF, KNSTRN, KNL1, GCHFR, CHAC1, OIP5, NUSAP1, TRIM69, AFG2B, SHC4,
EID1, DTWD1, FAM227B, RN7SL494P, AHCYP7, TRPM7, LOC128092252, SPPL2A, AC023906.3, RSL24D1, LIPC, ENSG00000273721, AC103740.2, SLC51B, RNU5B-1, ENSG00000289992, LINC01169, C15orf61, IQCH-AS1, CLN6, MYO9A, SENP8, FAM219B, AC105137.2, ISL2,
HMG20A, PEAK1, LOC105370906, SKIC8, AC090607.5, ISG20, FANCI, TICRR, GDPGP1, CIB1, ENSG00000284626, PRC1-AS1, CHD2, NR2F2-AS1, SPATA41, MPG, UBE2I, AC120498.9, LINC00254, ENSG00000289722, E4F1, RNU1-125P, LINC00921, ENSG00000290183, C16orf89,
AC131649.1, AC007014.2, APOLTP, TXNDC11, PARN, CEP20, COQ7, COQ7-DT, LOC124903658, ACSM3, LYRM1, DCUN1D3, ERI2, ENSG00000262587, LCMT1P1, LCMT1, LCMT1-AS1, IL21R, NUPR1, AC145285.6, ENSG00000261416, DCTPP1, ENSG00000280211, AC009088.1, AC074050.2,
CLUHP3, GPT2, SIAH1, AKTIP, MMP2, HERPUD1, ADGRG3, CNOT1, PDP2, AC027682.4, ACD, PARD6A, RNA5SP429, AARS1, DDX19B, ATXN1L, COTL1, LINC02139, ENSG00000279907, ENSG00000260498, ANKRD11, VPS9D1, DOC2B, TIMM22, SLC43A2,
SERPINF1, MNT, PELP1, PELP1-DT, PFN1, MIR6864, MIR6865, SPICP3, EIF4A1, ENSG00000264772, CD68, KDM6B, PER1, SNORD118, PFAS, RPL26, ENSG00000263809, ENSG00000288750, USP43, AC118755.2, GAS7, LINC02093, UBB, SREBF1, VTN,
RPL23A, SNORD42B, ATAD5, RPS17P3, NF1, RHOT1, H2BN1, RFFL, AP2B1, TAF15, AC015849.2, PSMB3, RPL23, SNORA21, RARA, IGFBP4, KRTAP2-4, EIF1, KLHL10, STAT3, PLEKHH3, IFI35, BRCA1, NBR2, NBR1,
ENSG00000267002, ENSG00000267340, LSM12, HDAC5, ENSG00000267634, AC015936.2, CALCOCO2, SPOP, DLX4, TOM1L1, LPO, RNVU1-34, SMG8, BCAS3, MRC2, LOC107985020, AC080038.2, CCDC47, DDX42, AC007448.5, NOL11, TTYH2, MGC16275, RAB37, ATP5PD,
KCTD2, SUMO2, MIF4GD, MIF4GD-DT, UNC13D, WBP2, ENSG00000267518, SNHG16, AC015802.4, USP36, ENGASE, CBX4, AC116025.2, P4HB, PYCR1, YES1, ENSG00000263460, TGIF1, AP002478.2, ESCO1, MIB1, AC103987.2, RIOK3, ZNF24, MIR3929,
ENSG00000279629, SKA1, RPLP0P11, POLI, ENSG00000277324, TXNL1, WDR7, NARS1, NEDD4L, PMAIP1, VPS4B, SERPINB8, LOC105372165, RPS2P6, AC021594.2, CIRBP, NDUFS7, REEP6, PCSK4, TCF3, CSNK1G2, TIMM13, SLC39A3, ENSG00000267001, SGTA,
EEF2, CHAF1A, FUT3, FUT5, TRIP10, TIMM44, AC010336.8, ILF3-DT, DNM2, MIR638, ENSG00000267174, RAB3D, TMEM205, CCDC159, SWSAP1, AC024575.1, ECSIT, DHPS, ENSG00000285589, ENSG00000267598, LOC124904642, HACL2, BRD4, LOC124904643, AP1M1,
AC020911.3, BST2, BISPR, ENSG00000273654, AC092067.1, ZNF14, ZNF429, LINC00662, KCTD15, LSM14A, ENSG00000239210, ZNF181, AC020910.5, FXYD3, FFAR3, TMEM147-AS1, IGFLR1, U2AF1L4, ENSG00000188223, PSENEN, ENSG00000267120, LIN37, HSPB6, PROSER3, SDHAF1,
ZNF566, ZNF566-AS1, ZNF540, ZNF571, YIF1B, PAF1, MED29, PLEKHG2, ENSG00000269519, PLD3, C19orf47, DMAC2, ZNF221, ZNF230, ZNF230-DT, TRAPPC6A, BLOC1S3, FOSB, MYPOP, SLC1A5, MIR3191, LOC124904731, CCDC9, AC008532.1, ENSG00000278999,
SULT2A1, GRWD1, FGF21, PPP1R15A, RPL13A, SCAF1, TBC1D17, AKT1S1, AC008655.1, KCNC3, NR1H2, C19orf48P, ZNF766, ZNF888, ENSG00000269646, NLRP12, PPP6R1, HSPBP1, BRSK1, KMT5C, AC020922.4, ENSG00000279063, ZNF460, ZNF460-AS1, CHMP2A,
GRHL1, GREB1, MIR3681HG, LINC01376, MIR4757, AC012506.2, RPS13P4, CIB4, GTF3C2, GTF3C2-AS2, GCKR, FNDC4, LOC105374378, AC104695.4, LOC100505774, TRMT61B, LCLAT1, DPY30, ENSG00000288937, BIRC6-AS2, HEATR5B, GPATCH11, RNU6-939P, RMDN2, PREPL,
CAMKMT, RHOQ, ATP6V1E2, LOC100506235, RTN4, PUS10, PEX13, ENSG00000230595, MDH1, WDPCP, UGP2, ENSG00000288932, SLC1A4, LOC105369167, MEIS1, APLF, FBXO48, GMCL1, PCBP1-AS1, PCBP1, ZNF638, EXOC6B, SPR, TET3, MTHFD2,
AC073263.2, MOGS, AC005041.5, SUCLG1, ENSG00000289076, AC022210.2, AC062037.3, KDM3A, MGAT4A, ENSG00000231822, TXNDC9, CHST10, RNF149, MIR5696, ENSG00000281162, ENSG00000289167, SLC67A2, LIMS1, AC017002.6, CHCHD5, IL1B, PAX8, RALB, RNU4ATAC, ENSG00000265451,
TSN, IWS1, HNMT, AC097448.1, PKP4-AS1, TANK, ENSG00000224467, PPIG, ERICH2, ENSG00000234350, GORASP2, SLC25A12, DLX1, LINC01960, AC074286.1, HNRNPA3, AC079305.3, MIR4444-1, NFE2L2, AC079305.1, AGPS, AGPS-DT, RBM45, PJVK, ENSG00000237298,
ITPRID2, NUP35, CALCRL, TFPI, ASNSD1, ASDURF, ENSG00000286165, AC005540.1, STAT1, COQ10B, SGO2, ENSG00000290905, CFLAR, NBEAL1, FN1, ENSG00000230695, AC122136.1, XRCC5, RHBDD1, ENSG00000290086, UBE2F, UBE2F-SCLY, HDAC4, HDAC4-AS1, HDLBP,
SEPTIN2, ZCCHC3, AL034548.2, TRIB3, SIRPG-AS1, ENSG00000274949, AL356414.1, AL133396.2, PCNA, CDS2, LINC00654, TMX4, ENSG00000229766, MKKS, RRBP1, XRN2, AL117332.1, GZF1, HM13-AS1, CBFA2T2, EIF2S2, RBM39, ENSG00000289872, TNNC2, SNX21,
TP53RK, ENSG00000271784, RNU6-563P, CEBPB-AS1, LINC01270, DPM1, MOCS3, ENSG00000241721, ENSG00000236352, AURKA, CSTF1, CASS4, ADRM1, ENSG00000275437, TPD52L2, ENSG00000268858, ENSG00000290226, HSPA13, LOC105372738, LTN1, URB1, ENSG00000256073, GART, RUNX1-AS1, HLCS,
HLCS-AS1, ENSG00000289445, ABCG1, LINC01671, TRPM2, CECR2, SLC25A18, LINC01634, SNRPD3, GUCD1, GGT1, HPS4, CHEK2, XBP1, MORC2, ENSG00000236054, MB, APOL6, ENSG00000287236, SYNGR1, RPS19BP1, EP300, MIR1281, PMM1, SREBF2,
PACSIN2, TTLL1, ADM2, KLHDC7B-DT, ENSG00000273272, ENSG00000289947, CRBN, EGOT, SETD5, CRELD1, ATG7, AC022001.2, MKRN2, RPL32, HDAC11, HDAC11-AS1, LINC01267, DPH3, OXNAD1, ENSG00000228791, RARB, NGLY1, LINC01980, ENSG00000287774, MLH1,
EPM2AIP1, ENSG00000232375, LARS2, SACM1L, ENSG00000230530, LZTFL1, AC099782.2, LRRC2, MAP4, CAMP, ARIH2, ARIH2OS, IMPDH2, AC137630.3, BSN, BSN-DT, MON1A, AC096920.1, POC1A, NISCH, PDHA1P1, FLNB, DNASE1L3, ACOX2, FOXP1,
CCDC137P1, EBLN2, GBE1, AC017015.2, FILIP1L, SENP7, ZBTB11, ZBTB11-AS1, RPL24, ENSG00000244119, NFKBIZ, HHLA2, POLQ, FBXO40, EAF2, IQCB1, CSTA, ALDH1L1-AS1, RAB7A, AC108673.3, MBD4, IFT122, AC097105.1, CDV3, IL20RB,
CEP70, RNF7, ENSG00000285558, XRN1, ENSG00000279320, ENSG00000240216, RNF13, ENSG00000271711, MBNL1, SLC33A1, ENSG00000284952, LOC105374174, LINC00880, CCNL1, RNA5SP146, AC092944.1, AC092944.3, SEC62, FHL1P1, PHC3, AC061708.1, NCEH1, AC108667.2, GNB4, RPL29P34,
TTC14, AC092953.2, KLHL24, ALG3, EEF1AKMT4, EEF1AKMT4-ECE2, EHHADH, MIR5588, IGF2BP2, NMRAL2P, DNAJB11, TBCCD1, ENSG00000197099, ENSG00000289971, BCL6-AS1, BCL6, ENSG00000289331, ENSG00000290021, LINC02026, LINC02028, LOC102724877, AC117469.1, TFRC, LOC105374308, AC128709.3,
ZNF721, ABCA11P, S100P, ENSG00000279859, KIAA0232, ABLIM2, ENSG00000290015, ACOX3, TRMT44, MED28, MED28-DT, PPARGC1A, SMIM20, LIAS, RPL9, SMIM14, SMIM14-DT, PDS5A, RHOH, AC095057.2, LINC02265, RPL37P14, TMEM33, ENSG00000249771, SLC30A9,
ERVMER34-1, LOC107986281, ENSG00000250815, CLOCK, ENSG00000248635, COX18, CXCL8, CXCL2, ENSG00000289241, CCNG2, ENSG00000289379, FRAS1, CFAP299, LIN54, AFF1, ENSG00000284968, C4orf36, HSD17B11, TIGD2, SMARCAD1, SMARCAD1-DT, RAP1GDS1, ENSG00000214559, TRMT10A, PPP3CA,
UBE2D3, SLC9B1, ENSG00000248740, RPL34, RPL34-DT, PLA2G12A, LOC105377366, LINC02945, FAM241A, ENSG00000243280, ALPK1, LARP7, ANK2, METTL14, METTL14-DT, SYNPO2, MAD2L1, ENSG00000250938, EXOSC9, INTU, PLK4, JADE1, SCLT1, C4orf33, SLC7A11,
RAB33B, RAB33B-AS1, ENSG00000145391, AC112236.2, SCOC, ENSG00000196951, CLGN, RPS3A, FBXW7, MIR4453HG, MIR4453, PLRG1, FGG, ETFDH, C4orf46, CLCN3, FBXO8, CEP44, IRF2, IRF2-DT, AC099343.4, AC084871.1, SLC25A4, LOC105374625, LINC02212,
ENSG00000280017, C5orf22, SUB1, TARS1, ENSG00000249572, RAI14, RNU6-1190P, LIFR-AS1, AC008964.1, SELENOP, AC008875.3, NIM1K, TMEM267, AC114956.3, MRPS30, MRPS30-DT, NDUFS4, GPX8, SMIM15, ENSG00000251279, KIF2A, PIK3R1, CENPH, ENSG00000280187, AK6,
RAD17, TAF9, BDP1, MAP1B, ENSG00000285804, CERT1, POLK, ZBED3, ZBED3-AS1, PDE8B, JMY, ENSG00000250362, CAST, CHD1, LOC100289230, GRAMD2B, LMNB1, LMNB1-DT, LYRM7, CDKL3, UBE2B, ENSG00000273345, SEC24A, ENSG00000120709, CDC25C,
ETF1, ENSG00000289155, HSPA9, SLC23A1, CYSTM1, EIF4EBP3, SRA1, ZMAT2, PCDHB15, ARAP3, ENSG00000289478, SPRY4, LINC01844, NR3C1, LARS1, ENSG00000277568, AC010251.1, GRPEL2, ENSG00000285736, SYNPO, ATOX1, G3BP1, LOC100652758, LARP1, FAXDC2,
RNF145, AC134043.2, LOC124900203, PWWP2A, LOC102546299, LOC105377730, ENSG00000289170, RNF44, PRR7, ENSG00000246334, ENSG00000279821, PDLIM7, HNRNPH1, CANX, HMGB3P22, MGAT1, SNORD96A, NQO2, NQO2-AS1, AL138831.2, ENSG00000288904, ENSG00000279368, ENSG00000288860, TMEM14C, TMEM14B,
TMEM14B-DT, ENSG00000272162, ENSG00000290062, GFOD1, RNF182, ENSG00000219314, CDKAL1, TRIM38, H2BC4, ENSG00000291336, H4C4, H2BC8, H2AC8, HMGN4, LOC105374988, ABT1, LINC00240, ENSG00000287966, ZNF391, AL021918.3, H2BC13, ENSG00000217862, H4C12, H2BC15, H2AC15,
LINC02569, TUBB, HCG20, DDX39B, SNORD84, ABHD16A, WHR1, DXO, AGER, KIFC1, ITPR3, ILRUN, ARMC12, ENSG00000232909, SRSF3, TBC1D22B, TMEM217, TMEM217B, ENSG00000204110, ZFAND3, TREM1, TFEB, PGC, ENSG00000220614, MIR6780B,
MAD2L1BP, GTPBP2, VEGFA, LOC105375070, DST, BEND6, PTP4A1, AL135905.1, LOC128125822, PHF3, LOC124901508, MTO1, EEF1A1, ENSG00000229862, SLC17A5, PHIP, AL356776.2, SYNCRIP, SLC35A1, UBE2J1, ASCC3, ENSG00000260000, ENSG00000272476, ZBTB24, WASF1,
CDC40, FYN, FYN-DT, TUBE1, FAM229B, NCOA7, TRMT11, ENSG00000217404, ENPP3, LOC100421775, HBS1L, LOC124901405, AL023693.1, AHI1, AHI1-DT, PDE7B-AS1, MAP3K5, LOC102723690, HIVEP2, AIG1, ENSG00000229017, AL023581.1, UTRN, AL138916.1, AL138916.2,
STXBP5-AS1, ENSG00000289045, PPIL4, ULBP1, MTHFD1L, LOC100421330, ARID1B, SRP72P2, ENSG00000213076, MRPL18, TCP1, IGF2R, PACRG, PRKN, Z97205.1, PSMB1, TNRC18, ENSG00000290091, SNORA80D, DAGLB, RPA3, AC011287.1, CRPPA, ENSG00000285592, IL6,
IL6-AS1, ENSG00000230658, KLHL7, ENSG00000289109, CYCS, SNX10, TAX1BP1, TAX1BP1-AS1, CREB5, AC005162.2, GGCT, GARS1, ENSG00000196295, ENSG00000290103, HERPUD2, HERPUD2-AS1, MATCAP2, ANLN, MRPS24, NUDCD3, OGDH, ZMIZ2, H2AZ2, SNHG15, GRB10,
SUMF2, CHCHD2, RNU6-313P, AC027644.3, RABGEF1, ENSG00000289177, GTF2IRD1P1, AUTS2, ABHD11, ENSG00000289059, PTPN12, DMTF1, DMTF1-AS1, CLDN12, ENSG00000273299, SDHAF3, ASNS, CCZ1P1, PDAP1, BUD31, AC005096.1, AC005072.1, SH2B2, FBXL13, ARMC10,
HBP1, IFRD1, LOC128031837, ENSG00000288640, TMEM168, ASB15, ENSG00000224897, LOC105375501, LINC-PINT, AC008264.2, TMEM140, STMP1, ZC3HAV1, BRAF, SSBP1, WEE2-AS1, TRBV8-1, RNY1, GHET1, ENSG00000288997, ZNF767P, ABCF2, ABCF2-H2BK1, RHEB, GALNT11,
ENSG00000214106, RNF32-AS1, AF067845.5, ENSG00000291048, ERI1, ENSG00000248538, FAM167A, LONRF1, VPS37A, CNOT7, SLC39A14, CHILL1, ENTPD4, ENSG00000253390, ADAM28, PTK2B, DCTN6, DCTN6-DT, EIF4EBP1, STAR, ADAM9, TM2D2, FNTA, HGSNAT, ENSG00000290028,
LYPLA1, MRPL15, LYN, AC091173.1, YTHDF3, STAU2, ZBTB10, CHMP4C, RIPK2, PARAIL, OSGIN2, RNU6-925P, AC084346.1, CFAP418, UQCRB, UQCRB-AS1, ZNF706, KLF10, CSMD3, AC055788.1, MED30, HAS2-AS1, ENSG00000253819, SACK1A, ENSG00000253258,
FBXO32, LOC101927588, NSMCE2, WASHC5, TRIB1, PCAT2, ENSG00000254275, GSDMC, NDRG1, SLC45A4, ENSG00000253196, RHPN1, RHPN1-AS1, SMARCA2, VLDLR, VLDLR-AS1, SPATA6L, BRD10, MIR4665, LURAP1L-AS1, FREM1, AL512643.2, PSIP1, HAUS6, FOCAD,
IFT74, IFT74-AS1, NDUFB6, NFX1, PTENP1, PTENP1-AS, RNU4ATAC11P, UBAP1, LOC730098, AL162231.2, ENSG00000261215, SPATA31G1, AL133410.2, AL133410.1, TMEM8B, HINT2, TRMT10B, PSAT1, UBQLN1, UBQLN1-AS1, KIF27, SECISBP2, NFIL3, IARS1, NINJ1,
ZNF510, MIR6854, ENSG00000270332, RAD23B, RPL31P43, ECPAS, DNAJC25, DNAJC25-GNG10, RNU6-1013P, RGS3, TMEM268, ASTN2-AS1, LOC107987014, PHF19, C5, RC3H2, MIR181A2HG, ENSG00000289285, RABEPK, SLC25A25, ODF2, TBC1D13, SH3GLB2, LINC01503, PRRC2B,
ENSG00000196205, RALGDS, CARD9, ENSG00000289701, SEC16A, PHPT1, ENSG00000288873, PLCXD1, P2RY8, AKAP17A, TBL1X, ENSG00000289959, VEGFD, PRDX4, KLHL15, EIF2S3, ENSG00000238123, CASK, UXT, UXT-AS1, LOC791091, TBC1D25, VN1R110P, OTUD5, ENSG00000288908,
MAGED1, RRAGB, SNX12, JPX, ENSG00000274430, ENSG00000276784, MAGT1, PGK1, ZNF711, SATL1, ZMAT1, MORF4L2, ENSG00000231154, ENSG00000289870, ALG13, LONRF3, CUL4B, MCTS1, XPNPEP2, MBNL3, ENSG00000291054, DKC1, MPP1, VBP1, LINC01409,
SSU72-AS1, NOL9, TAS1R1, RPL37P9, VAMP3, PER3, TNFRSF9, ENSG00000232912, RERE, SLC2A7, MIR34A, LINC02606, SLC25A33, UBE4B, KIF1B, AL354956.1, DISP3, MTHFR, ENSG00000276470, CFAP107, SPEN, RN7SL304P, PLA2G2C, ENSG00000284710, ENSG00000226664,
HP1BP3, RNU7-200P, LINC00339, LINC01635, ENSG00000289694, RNU6-514P, RNU6-135P, RCAN3, RNU6-1208P, SYF2, AL031432.4, RSRP1, AL031432.3, RHCE, MACO1, PAQR7, UBXN11, HMGN2, WASF2, TAF12, ENSG00000229388, AL360012.1, RNU11, MATN1-AS1, LAPTM5,
LINC01778, KHDRBS1, MTF1, ZMPSTE24, ENSG00000259943, SMAP2, AL356379.2, NFYC, ENSG00000287587, IPO13, ENSG00000288573, PLK3, LINC01144, MAST2, ENSG00000227857, CDKN2C, FAF1, RNF11, RN7SL290P, ZYG11B, MRPL37, CYB5R5, C8A, ENSG00000283445, LOC101926907,
USP1, ITGB3BP, EFCAB7, SLC35D1, LOC124900434, C1orf141, ENSG00000230863, MIGA1, RNA5SP21, NEXN, NEXN-AS1, LOC124904808, CTBS, ENSG00000284882, SYDE2, C1orf52, LMO4, GBP3, GBP2, ZNF644, BCAR3, MIR760, AL049796.1, DBT, PRPF38B,
ENSG00000290126, CLCC1, SORT1, LAMTOR5, LAMTOR5-AS1, CAPZA1, AL390242.1, RSBN1, AL137856.1, TRIM33, RN7SL432P, NRAS, ATP1A1-AS1, ENSG00000270719, LOC105378933, AL139420.2, WARS2, WARS2-AS1, SEC22B, AL592494.1, RNVU1-26, GPHRA, LOC124904634, RNU1-155P, RNVU1-3,
ENSG00000274020, ENSG00000280649, ENSG00000285062, LINC00869, ENSG00000206828, BOLA1, H2AC20, H2AC21, H2BC21, ANP32E, ENSG00000253047, CTSS, AL391069.3, POGZ, CHTOP, ENSG00000271853, AL162258.2, ILF2, INTS3, ENSG00000223503, GON4L, SYT11, LOC124904686, RXFP4, PRCC,
LINC02772, SPTA1, IFI16, PEX19, PFDN2, NIT1, APOA2, DDR2, HSD17B7, ALDH9A1, ENSG00000215838, POGK, DUTP6, TADA1, MPZL1, ADCY10, ATP1B1, SLC19A2, Z99572.1, FMO4, MYOCOS, DNM3, C1orf105, PRDX6, PRDX6-AS1,
DARS2, CENPL, SERPINC1, TOR3A, ENSG00000234041, AXDND1, TOR1AIP1, AL353708.3, MR1, ENSG00000289573, RNASEL, EDEM3, GS1-204I12.4, RGS2-AS1, AL353072.2, AC104461.1, PPP1R12B, ACTG1P25, ENSG00000291234, RABIF, FMOD, GOLT1A, NFASC, LOC124900428, AC244034.2,
EIF2D, PPP2R5A, ENSG00000228067, ENSG00000226036, BATF3, ANGEL2, SMYD2, BPNT1, ENSG00000227925, BROX, AIDA, AC138393.3, SEPTIN7P13, LOC101927164, ENSG00000229400, LOC102723834, NUCKS1P1, H3-4, LOC100421842, CCSAP, NTPCR, KCNK1, ENSG00000289305, SLC35F3, AL355472.3,
ENSG00000258082, ENSG00000227962, LGALS8, LGALS8-AS1, WDR64, ENSG00000224727, ADSS2, TFB2M, AHCTF1, LINC00200, ENSG00000278419, AL357833.1, ENSG00000291045, FBH1, ORMDL1P1, NUDT5, SEPHS1, ENSG00000289585, MEIG1, OLAH, PTER, SLC39A12, ENSG00000278650, MIR1915, ARMC3,
RN7SKP241, ENKUR, MASTL, LINC02652, ENSG00000232624, ENSG00000241621, ZNF438, ENSG00000237797, RNU7-22P, EPC1, ENSG00000233825, ENSG00000213724, MIR3611, CREM, CCNY, ENSG00000271335, SEPTIN7P9, ZNF33B, LOC105378268, SNORD3J, ENSG00000236442, NCOA4, ENSG00000226200, CISD1, ARID5B,
ADO, AC022387.2, RPL21P92, MYPN, HNRNPH3, PBLD, AL359844.1, VPS26A, OIT3, MRPS16, ENSG00000227540, USP54, AC073389.1, BMS1P4, SEC24C, LOC124902453, ENSG00000232342, DUSP13B, WAPL, WAPL-DT, GLUD1, MIR4678, ENSG00000233292, IFIT3, PANK1-AS1,
KIF20B, AL157400.3, ENSG00000232805, FRA10AC1, TM9SF3, ARHGAP19, ARHGAP19-SLIT1, KCNIP2-AS1, BORCS7, ENSG00000270316, AL358790.1, PCGF6, GSTO2, ITPRIP, PDCD4, ENSG00000203497, SHOC2, BBIP1, AL139120.1, RNU6-1121P, HMX3, C10orf143, IFITM2, ENSG00000288681, CRACR2B,
OR52J3, ENSG00000290651, C11orf42, LOC644169, TRIM66, IPO7, WEE1, LOC124902827, EIF4G2, LOC101928053, ZBED5, ZBED5-AS1, USP47, LINC00958, ENSG00000254791, LINC02683, PDE3B, SOX6, ENSG00000213785, SAA4, TSG101, ENSG00000289499, PRMT3, FANCF, LIN7C,
BDNF-AS, DCDC1, ENSG00000281880, EIF3M, FBXO3, LINC02722, LMO2, NAT10, CAT, COMMD9, ALKBH3, ENSG00000246250, EXT2, AMBRA1, ENSG00000255265, DTX4, LINC02739, ENSG00000255139, MS4A3, FADS1, FADS2, LBHD1, SLC22A9, ESRRA, PRDX5,
SF1, ENSG00000269038, ATG2A, AP003068.1, PACS1, RBM4, KDM2A, ENSG00000179038, CHKA, ENSG00000255236, C11orf24, LOC105369363, CTTN, ART2BP, ARAP1, RAB6A, AP002770.1, P4HA3, NEU3, AP001972.2, EMSY-DT, TSKU, NDUFC2, NDUFC2-KCTD14, TENM4-AS1,
DLG2, ENSG00000254502, ENSG00000254699, FZD4, FZD4-DT, ENSG00000279836, SLC36A4, SMCO4, ENSG00000278953, AP000943.1, ENSG00000255666, ENSG00000288789, ENSG00000270578, CASP1, ENSG00000288255, AASDHPPT, EXPH5, FDX1, RNU6-893P, ZW10, NNMT, BUD13, BUD13-DT, LNC-RHL1, FXYD6-AS1,
IL10RA, ATP5MG, ENSG00000285827, DDX6, AP004609.3, DPAGT1, LOC124900316, ARHGEF12, ENSG00000233541, OR10S1, FYRD1, SPA17, SIAE, CHEK1, ENSG00000288907, TIRAP, NFRKB, RN7SL778P, CCDC77, B4GALNT3, NINJ2, AC005865.2, ENSG00000291189, CCND2-AS1, ENSG00000290063,
VAMP1, COPS7A, AC125494.3, ENSG00000288814, MIR200CHG, ACSM4, LINC02367, AC009533.3, AC009533.4, OLR1, GABARAPL1, ENSG00000255790, HEBP1, HTR7P1, AC023790.2, ATF7IP, EPS8, STRAP, SOX5-AS1, RASSF8, RASSF8-AS1, SSPN-AS1, SINHCAF, ETFBKMT, ENSG00000276058,
ENSG00000256372, BICD1, BICD1-AS1, ALG10, GXYLT1, LOC100419293, AC008083.2, LOC124900322, ENSG00000257906, AC121338.1, VDR, AC121338.2, RND1, TUBA1A, TMT1A, EIF4B, PCBP2, NFE2, ENSG00000289854, ITGA7, BLOC1S1, ENSG00000258311, AC025162.2, ENSG00000144785, CNPY2,
STAT6, MBD6, DCTN2, CDK4, SLC16A7, CAND1, MDM2, ENSG00000279551, FAABTP, RN7SKP172, RPL6P25, ENSG00000258125, RNU6-808P, RNU4-41P, LINC02453, SLC25A3, SPIC, WASHC3, POLR3B, TMEM263-DT, CORO1C, GIT2, IFT81, RAD9B, ENSG00000278993,
PPP1CC, ENSG00000279925, ATXN2, ATXN2-AS, PLBD2, ENSG00000257359, MIR4472-2, AC131159.1, RPLP0, AC069234.3, MIR4700, P2RX4, PSMD9, ENSG00000256950, AC069503.4, ENSG00000257097, RSRC2, KNTC1, OGFOD2, ABCB9, ENSG00000256028, TMED2, GTF2H3, EIF2B1, RPL22P19,
LINC02375, SKA3, MRPL57, LINC00540, ENSG00000234685, ENSG00000262619, ENSG00000273628, ENSG00000279695, NUP58, AL590787.1, RNF6, LINC00297, N4BP2L2, SOHLH2, RFXAP, MRPS31, SLC25A15, ELF1, WBP4, ENSG00000237263, AL138963.1, LCP1, LRRC63, CDADC1, ENSG00000288743,
EBPL, DHRS12, ENSG00000231856, UTP14C, LINC00434, KLF5, ENSG00000261553, FBXL3, MYCBP2-AS1, OBI1, ERCC5, TNFSF13B, RAB20, AL442128.2, ENSG00000290808, AL353704.1, TUBGCP3, GRTP1, OR4K17, OR11G2, RNA5SP382, PIP4P1, ENSG00000259130, ENSG00000136315, RPGRIP1,
CHD8, TRAV2, TRAJ24, TRAJ23, TRAJ12, TRAJ11, TRAJ10, TRAJ6, SLC7A7, PRMT5, PRMT5-DT, AJUBA, HOMEZ, THTPA, AL135999.3, ENSG00000287481, ENSG00000257126, AP4S1, ENSG00000151327, MBIP, AL132857.1, MIR4503, SEC23A, SEC23A-AS1, MIS18BP1,
KLHDC1, ENSG00000214900, RTRAF, ENSG00000285774, SAMD4A, NAA30, AL139021.1, WDR89, SGPP1, SYNE2, AKAP5, ZBTB25, ZBTB1, MIR4706, ATP6V1D, EIF2S1, RPL12P7, ENSG00000289626, ZFP36L1, DCAF5, SLC10A1, SMOC1, AC005280.1, RIOX1, FCF1,
AREL1, RNU4ATAC14P, AC007686.3, LINC02288, ENSG00000284959, AL049775.2, AL049775.3, TDP1, ENSG00000258793, RNU1-47P, SLC25A29, MIR345, WARS1, WDR25, ENSG00000258404, PPP2R5C, ENSG00000259088, HSP90AA1, ZNF839, ANKRD9, EXOC3L4, TNFAIP2, ENSG00000259717, ENSG00000289917, EIF5,
ENSG00000291313, MARK3, INF2, BRF1, TEX22, IGHD2-15, ENSG00000229092, IGHV3-57, RNU6-466P, LINC02352, ENSG00000262728, ARHGAP11A-SCG5, AC113146.1, AC013652.2, ENSG00000259409, CHST14, RAD51, RAD51-AS1, RPAP1, AC073657.1, SNAP23, ENSG00000260282, SERINC4, HYPK, BLOC1S6
